Biopsy shows villous atrophy
Homo sapiens, Enrichr library DisGeNET

Set type: genes associated with a disease
Resource: https://www.disgenet.org

Genes (17):
- IL2RA (interleukin 2 receptor subunit alpha)
- CIITA (class II major histocompatibility complex transactivator)
- STAT1 (signal transducer and activator of transcription 1)
- FOXP3 (forkhead box P3)
- SPINK5 (serine peptidase inhibitor Kazal type 5)
- MPI (mannose phosphate isomerase)
- PCSK1 (proprotein convertase subtilisin/kexin type 1)
- ADAM17 (ADAM metallopeptidase domain 17)
- SKIC2 (SKI2 subunit of superkiller complex)
- RFX5 (regulatory factor X5)
- MYO5B (myosin VB)
- STX3 (syntaxin 3)
- EPCAM (epithelial cell adhesion molecule)
- RFXANK (regulatory factor X associated ankyrin containing protein)
- RFXAP (regulatory factor X associated protein)
- ALG3 (ALG3 alpha-1,3- mannosyltransferase)
- SKIC3 (SKI3 subunit of superkiller complex)
